Organism: Homo sapiens
Source: Harmonizome dataset Pathway Commons Protein-Protein Interactions
Set type: interacting protein
Association: protein-protein associations from low-throughput or high-throughput protein-protein interaction data
Measurement: association by data aggregation

Genes (454):
TOP1, RBM42, RPS26, ELAVL1, PRRC2C, HEXIM1, NOC4L, THRAP3, NOM1, H1-1, MRPL18, SF3B1, CCT7, BYSL, MTREX, RPL31, MRPL48, CTCF, MATR3, MRPS27, EIF3A, NOLC1, DDX1, TAF15, LRPPRC,
USP10, MTDH, ATP5PD, CDC42, HNRNPA3, TSR1, AGBL1, ESYT1, FUBP3, IMP3, GTF2I, HACD3, UTP14A, EIF4G1, HDLBP, TARDBP, SRSF6, CPSF2, DDX6, RPS14, SART1, RPL23, DDX50, EPB41L1, SF3B2,
TRMT6, RPL7A, RPL24, NONO, IARS1, RBM3, HNRNPA1, HNRNPD, RPS3, NOP16, PCBP1, ZC3HAV1, PUM3, RPL19, RPL7, PNPLA6, RPL3, EXOSC4, HSPA9, NELFE, RPL21, CCT2, DKC1, MAGT1, RBBP4,
RTCA, RPL18, NOC2L, HNRNPA0, RPN1, RBM15, RPL15, G3BP1, RPL4, CCAR1, CPSF1, ALYREF, ATAD3A, EIF4H, YARS2, DDX5, MRPS7, EWSR1, H1-10, RPS27, CCT6A, H1-5, GTF3C4, ANXA2, SNRPE,
MOGS, PRPF19, ZFP91, TFB2M, IMPDH2, EIF3C, UTP23, HNRNPF, RPSA, ATP5F1C, FGFBP1, MRPL40, MRPL41, PLRG1, EIF4B, EXOSC6, IFI16, RPS9, FIP1L1, RBM26, CCDC86, KHSRP, RPL38, RBMX, HNRNPUL2,
DHX9, DNAJC9, TSLIG3B, POP1, NRF1, EEF1G, SRSF11, DARS1, MRPS16, HNRNPK, HSPA8, PNO1, NSUN2, MRPL9, PTBP1, LYAR, HNRNPR, TRMT61A, DDX3X, DDX54, ZC3H15, MRPS23, TOX4, DDX21, GNL2,
CDK2AP1, ZC3H11A, FAR1, ZC3H4, UTP3, AIFM1, KCTD12, USP7, DHCR24, PLCD3, MICU2, UBA52, DDX17, CAVIN1, MRPS2, PHF5A, DAP3, UBC, CHLSN, RPS23, RPS10, RPS15A, LAMA5, NAP1L1, RPL35,
SNRNP70, RRS1, SYNCRIP, SLC25A3, CIRBP, SNRPD3, POLRMT, CPSF7, HPSE, HNRNPDL, POLR1C, EMG1, MRPS17, RBM14, RARS1, IGF2BP3, RBM19, APP, EFTUD2, RTCB, RPL27A, C1QBP, CAVIN3, SYNE1, STRAP,
PRPF4, EPRS1, H4C6, POLR1G, CPT1A, HP1BP3, HARS2, GTF3C5, SF3B4, U2AF2, MICU1, SRPRB, ACOT9, DDX28, SNRPA1, RPS18, SSR4, EIF3G, KHDRBS1, EIF3E, FUS, RPS29, MARK2, SNRPC, PRPF8,
NOP9, GPATCH4, EIF3F, CDK5RAP3, TIAL1, TUBA4A, EIF3L, POLD1, PTCD3, SRSF7, MRPL12, HSPA1B, ME2, U2SURP, POLR2B, DRG1, EIF3M, FXR1, SNRPD1, LARS1, FUBP1, KPNB1, PRMT1, CPSF6, ASPH,
MRPS12, DPY30, RPL17, RPL22, NOC3L, SRP9, RPS13, RPS17, RPS8, RPS2, ESF1, RPS3A, LARP4, AKAP8, DHX15, GTF3C2, ILF3, PYCR3, SF3B3, YBX3, NUCLEOLIN, MRM1, SLC27A2, EIF3I, USP39,
DDX18, FASTKD2, SERBP1, PPP1CA, POLR2E, ATP5F1D, SREK1, DNAJC13, RRP12, NUDT21, RPLP2, SGPL1, NIPSNAP1, PES1, RPL27, TECR, PRPF3, MRPS31, MTFMT, TMEM109, PRPF6, POLR2A, POLR2I, RPL5, SLTM,
POLR1A, TRIM28, DDOST, BCAS2, GRWD1, MRPS9, CCT4, BMS1, HNRNPC, SLC1A3, AIMP2, HNRNPA2B1, MYBBP1A, BCLAF1, CCT3, PTRH2, QARS, NAT10, GTF3C1, GEMIN5, EIF2S1, XRN2, RPL36, EIF3B, CSTF3,
RPL23A, HNRNPL, ESYT2, ATP5F1A, PLK1, CAPRIN1, RBM17, FAM120A, NPM1, PKP3, RSL1D1, TRMT112, EIF3D, SLIRP, CCT8, GTPBP10, SND1, DHX16, FMR1, MRPL15, MCM3, NOP56, EIF3H, SDAD1, MRPS34,
TUBB, HNRNPU, PRKDC, HNRNPH1, RPS25, RPS11, EIF2S3, NCAPD3, SNRNP200, XRCC6, RPS4X, ATP5PB, ZCCHC3, ZNF326, EEF1D, IQGAP1, RPL26, MPHOSPH10, MARS1, UFL1, CCT5, CSDE1, DDX47, RPL8, PABPC1,
KARS1, BPNT2, TARS2, LARP1, DDX56, AIMP1, PPP1R10, PABPN1, NOP14, RTRAF, RPL32, MSMO1, SNRPB2, CNP, SRSF2, RPS24, EIF3K, MRPS35, RPS6, SF3B5, RPS7, SRSF3, TUFM, LRRC59, RPS28,
DAZAP1, NAA38, RPL26L1, DDX27, MRPS14, SFPQ, FBL, HNRNPM, SOX15, DDX23, CDC5L, SLC3A2, ZNF787, ZFR, SNU13, CKAP4, MRPS26, RPL6, EEF1B2, HADHB, MRPS18B, THBS1, MRPS28, YBX1, TCP1,
SRSF1, RPS15, RBM39, NOP53, IGF2BP2, TJP1, EXOSC5, GNL3, NOA1, SNRPD2, KPNA2, HNRNPAB, HADHA, SRPRA, ILF2, NARS1, MRPS15, AKAP1, PUF60, RPLP1, HSD17B4, G3BP2, SRP14, RPL10, PUS1,
RPS12, MCM5, POLR2C, CHCHD1

Gene list: DDRGK1
DDRGK domain containing 1.  (NCBI Entrez Gene Database, 65992)
Link: http://www.ncbi.nlm.nih.gov/gene/65992
